PMC9538974-JCB 202111137 TableS3.xlsx-AD16 EX527 Down Genes GO BP-Unnamed 103
Homo sapiens, Enrichr library Rummagene signatures

Study: PMC9538974
Set type: gene sets mined from supplementary tables of open-access papers
Resource: https://rummagene.com/

Labelled down (16):
FABP5P3, LSM1, PCSK1, BRK1, DHRS11, ISLR, NEBL, SRSF5, SELENBP1, PLAUR, GLI2, PPARGC1B, ESM1, FABP5, MCCC2, LFNG
